# Elevated expression in T-cells (cell type group)

Organism: Homo sapiens
Source: Human Protein Atlas

Genes (311):
- CD28: (group enriched, 147.1 nCPM)
- GOLGA8O: (cell type enhanced, 2.5 nCPM)
- CCL5: (group enriched, 127.1 nCPM)
- PYHIN1: (group enriched, 244.0 nCPM)
- SASH3: (cell type enhanced, 88.1 nCPM)
- XCL1: (group enriched, 155.1 nCPM)
- ENSG00000286221: (cell type enhanced, 17.8 nCPM)
- SATB1: (cell type enhanced, 393.0 nCPM)
- PARP15: (cell type enhanced, 66.8 nCPM)
- STK4: (cell type enhanced, 762.3 nCPM)
- FOXP3: (cell type enhanced, 9.2 nCPM)
- CSF2: (cell type enhanced, 18.4 nCPM)
- DFFB: (cell type enhanced, 102.5 nCPM)
- CCL4: (cell type enhanced, 186.1 nCPM)
- PCBP3: (cell type enhanced, 418.4 nCPM)
- TBC1D10C: (cell type enhanced, 109.1 nCPM)
- ZNF551: (group enriched, 1.7 nCPM)
- TRGV9: (group enriched, 6.3 nCPM)
- CCR8: (group enriched, 3.2 nCPM)
- CDC42SE2: (cell type enhanced, 1260.2 nCPM)
- TGIF2-RAB5IF: (cell type enhanced, 29.6 nCPM)
- TMEM42: (cell type enhanced, 1.7 nCPM)
- SH2D1A: (group enriched, 12.7 nCPM)
- GZMA: (group enriched, 478.1 nCPM)
- TNFSF8: (cell type enhanced, 168.5 nCPM)
- OPRM1: (cell type enhanced, 69.5 nCPM)
- ENSG00000285304: (cell type enhanced, 1.7 nCPM)
- KLRB1: (group enriched, 643.7 nCPM)
- PTPN22: (group enriched, 561.3 nCPM)
- PBX4: (cell type enriched, 336.6 nCPM)
- CD160: (cell type enhanced, 36.7 nCPM)
- NPIPA9: (cell type enhanced, 1.7 nCPM)
- CTLA4: (cell type enriched, 87.4 nCPM)
- SKAP1: (cell type enhanced, 1058.7 nCPM)
- XCL2 (X-C motif chemokine ligand 2): (group enriched, 141.8 nCPM)
- SPN (sialophorin): (cell type enhanced, 4.2 nCPM)
- LY75-CD302: (cell type enhanced, 7.6 nCPM)
- CTSW: (cell type enhanced, 191.7 nCPM)
- MORC1: (cell type enhanced, 127.9 nCPM)
- IL12RB2: (cell type enhanced, 135.9 nCPM)
- PRKCH: (cell type enhanced, 971.6 nCPM)
- TMC8 (transmembrane channel like 8): (cell type enhanced, 160.6 nCPM)
- ADGRG5: (cell type enhanced, 71.1 nCPM)
- UBASH3A: (cell type enhanced, 47.5 nCPM)
- TOX: (cell type enhanced, 779.2 nCPM)
- FLT3: (cell type enhanced, 597.1 nCPM)
- RASGRP1: (cell type enhanced, 204.6 nCPM)
- CCR4: (group enriched, 17.6 nCPM)
- SLFN12L: (group enriched, 270.1 nCPM)
- CST7: (cell type enhanced, 290.3 nCPM)
- KLRK1: (group enriched, 12.0 nCPM)
- RCBTB2: (cell type enhanced, 163.5 nCPM)
- SLAMF1: (cell type enhanced, 93.9 nCPM)
- SSBP2: (cell type enhanced, 2186.0 nCPM)
- ENSG00000268133: (cell type enhanced, 3.4 nCPM)
- TRGV2 (T cell receptor gamma variable 2): (group enriched, 5.7 nCPM)
- LAX1: (cell type enhanced, 60.7 nCPM)
- IL26: (cell type enhanced, 14.3 nCPM)
- TRAF3IP3: (cell type enhanced, 179.8 nCPM)
- TRAV36DV7 (T cell receptor alpha variable 36/delta variable 7): (cell type enhanced, 1.0 nCPM)
- CARD11: (cell type enhanced, 303.4 nCPM)
- ARL4C: (cell type enhanced, 323.8 nCPM)
- IL22: (cell type enriched, 50.4 nCPM)
- LAG3: (cell type enhanced, 55.0 nCPM)
- TNFRSF18: (cell type enhanced, 94.0 nCPM)
- CARMIL2: (cell type enhanced, 10.3 nCPM)
- OR9H1: (cell type enhanced, 2.5 nCPM)
- PTPN7: (cell type enhanced, 121.9 nCPM)
- IL17F: (group enriched, 8.3 nCPM)
- AKNA (AT-hook transcription factor): (cell type enhanced, 306.8 nCPM)
- CD69: (cell type enhanced, 1522.4 nCPM)
- FCMR: (cell type enhanced, 99.7 nCPM)
- IL2RB: (cell type enhanced, 81.2 nCPM)
- TRGV3: (cell type enriched, 3.4 nCPM)
- TRGV8: (cell type enhanced, 3.0 nCPM)
- SYTL3: (cell type enhanced, 1637.4 nCPM)
- BCL11B: (cell type enhanced, 674.6 nCPM)
- SIT1: (cell type enhanced, 66.8 nCPM)
- OR2T8: (cell type enhanced, 2.5 nCPM)
- WNT1: (cell type enhanced, 3.3 nCPM)
- PRDM14: (group enriched, 3.4 nCPM)
- CLEC2D (C-type lectin domain family 2 member D): (cell type enhanced, 493.7 nCPM)
- IL10RA: (cell type enhanced, 113.9 nCPM)
- TRAV19: (cell type enhanced, 1.1 nCPM)
- KLRC4: (cell type enhanced, 3.1 nCPM)
- LCK: (cell type enhanced, 256.2 nCPM)
- NDST3: (cell type enhanced, 133.8 nCPM)
- STAT4: (cell type enhanced, 1066.4 nCPM)
- UMODL1: (cell type enriched, 78.8 nCPM)
- TRBC1: (group enriched, 232.0 nCPM)
- DUSP2: (cell type enhanced, 613.2 nCPM)
- TRAV5: (cell type enriched, 1.2 nCPM)
- CD3G: (cell type enriched, 299.5 nCPM)
- IKZF3: (group enriched, 314.3 nCPM)
- SH2D2A: (cell type enhanced, 79.2 nCPM)
- MYBL1: (cell type enhanced, 171.1 nCPM)
- TRAV17: (group enriched, 4.0 nCPM)
- ARHGAP25: (cell type enhanced, 303.2 nCPM)
- IL9R: (cell type enhanced, 6.5 nCPM)
- CRTAM: (cell type enhanced, 127.6 nCPM)
- SPOCK2: (cell type enhanced, 239.7 nCPM)
- MAP4K1: (cell type enhanced, 30.1 nCPM)
- CXCR4: (cell type enhanced, 1587.5 nCPM)
- IFNL1: (group enriched, 2.3 nCPM)
- CDK6: (cell type enhanced, 1313.6 nCPM)
- NLRC3: (cell type enhanced, 73.6 nCPM)
- IQGAP2: (cell type enhanced, 1528.7 nCPM)
- IKZF1: (cell type enhanced, 747.8 nCPM)
- HCST: (cell type enhanced, 546.1 nCPM)
- APOBEC3G: (cell type enhanced, 103.7 nCPM)
- TRAT1: (cell type enhanced, 145.4 nCPM)
- CD5: (cell type enhanced, 65.7 nCPM)
- TRAV6: (cell type enriched, 3.9 nCPM)
- LZTFL1: (cell type enhanced, 141.4 nCPM)
- BTN3A1: (cell type enhanced, 78.2 nCPM)
- CCR6 (C-C motif chemokine receptor 6): (cell type enhanced, 3.0 nCPM)
- RCSD1: (cell type enhanced, 482.8 nCPM)
- CXCR6: (cell type enhanced, 86.7 nCPM)
- SLA2: (cell type enhanced, 124.3 nCPM)
- TRAV20: (cell type enriched, 1.2 nCPM)
- CORO1A: (cell type enhanced, 281.8 nCPM)
- RUNX3: (cell type enhanced, 517.6 nCPM)
- GIMAP6: (group enriched, 30.7 nCPM)
- LCT: (cell type enhanced, 5.1 nCPM)
- ZAP70: (cell type enhanced, 86.8 nCPM)
- ZNF80: (group enriched, 9.6 nCPM)
- TRBC2: (cell type enhanced, 292.6 nCPM)
- SLAMF6 (SLAM family member 6): (cell type enhanced, 136.4 nCPM)
- TARP: (cell type enhanced, 26.0 nCPM)
- FCRL6: (group enriched, 35.6 nCPM)
- GZMK: (group enriched, 298.1 nCPM)
- TRAV25: (cell type enriched, 1.2 nCPM)
- P2RY10: (cell type enhanced, 107.4 nCPM)
- FRMD7: (cell type enhanced, 2.5 nCPM)
- IL2RA: (group enriched, 75.8 nCPM)
- IL17A: (cell type enriched, 26.1 nCPM)
- TRAV8-2: (cell type enhanced, 3.8 nCPM)
- LAT: (cell type enhanced, 8.4 nCPM)
- EOMES: (group enriched, 37.2 nCPM)
- IL32: (cell type enhanced, 983.9 nCPM)
- ZBP1: (cell type enhanced, 32.7 nCPM)
- GPR65: (cell type enhanced, 143.4 nCPM)
- CD48: (cell type enhanced, 310.8 nCPM)
- CD70: (cell type enhanced, 32.5 nCPM)
- CD101: (cell type enhanced, 14.8 nCPM)
- TIGIT: (group enriched, 95.9 nCPM)
- IL4: (cell type enhanced, 1.9 nCPM)
- ABI3: (cell type enhanced, 41.3 nCPM)
- CD244: (cell type enhanced, 27.1 nCPM)
- OR2B11: (group enriched, 1.7 nCPM)
- IL2: (group enriched, 17.9 nCPM)
- PRSS57: (cell type enhanced, 60.1 nCPM)
- TRGV4: (cell type enhanced, 2.8 nCPM)
- ENSG00000255641: (group enriched, 8.5 nCPM)
- RNF220: (group enriched, 929.9 nCPM)
- PTPRCAP: (cell type enhanced, 6.6 nCPM)
- TRAF1: (cell type enhanced, 113.3 nCPM)
- CD8B: (group enriched, 153.6 nCPM)
- PTGER2: (cell type enhanced, 53.9 nCPM)
- UGT3A2: (cell type enhanced, 7.6 nCPM)
- KLRG1: (cell type enhanced, 98.3 nCPM)
- TNIP3: (cell type enhanced, 106.3 nCPM)
- TRGC1: (cell type enhanced, 7.4 nCPM)
- SCN3A: (cell type enhanced, 505.6 nCPM)
- ENSG00000285868: (cell type enhanced, 54.2 nCPM)
- ENSG00000289809: (cell type enhanced, 249.8 nCPM)
- RUNX2: (cell type enhanced, 695.3 nCPM)
- NUTM2B: (cell type enhanced, 1.7 nCPM)
- TMEM278: (cell type enhanced, 1.7 nCPM)
- SAMD3: (cell type enhanced, 233.6 nCPM)
- TRBV28: (cell type enhanced, 4.8 nCPM)
- DENND1C: (cell type enhanced, 54.1 nCPM)
- LY9: (cell type enhanced, 73.5 nCPM)
- DNTT: (cell type enriched, 160.1 nCPM)
- IL21R: (cell type enhanced, 96.6 nCPM)
- KLRC2: (cell type enhanced, 11.5 nCPM)
- ANXA2R: (cell type enhanced, 1.1 nCPM)
- PTGER4: (cell type enhanced, 218.1 nCPM)
- PDCD1 (programmed cell death 1): (cell type enriched, 2.0 nCPM)
- PRKCQ: (cell type enhanced, 317.4 nCPM)
- GIMAP4: (cell type enhanced, 128.1 nCPM)
- GPR174: (cell type enhanced, 105.1 nCPM)
- GPR15: (group enriched, 19.9 nCPM)
- TRGV5: (cell type enhanced, 3.5 nCPM)
- OXNAD1 (oxidoreductase NAD binding domain containing 1): (cell type enhanced, 335.9 nCPM)
- CD7 (CD7 molecule): (group enriched, 372.7 nCPM)
- CLEC2B: (cell type enhanced, 343.0 nCPM)
- RFX8: (cell type enhanced, 43.2 nCPM)
- CCR9: (cell type enhanced, 31.3 nCPM)
- CCL1: (group enriched, 2.6 nCPM)
- GFI1: (cell type enhanced, 23.1 nCPM)
- ACOT12: (cell type enhanced, 66.1 nCPM)
- ITK (IL2 inducible T cell kinase): (cell type enhanced, 564.1 nCPM)
- SPON1: (cell type enhanced, 360.8 nCPM)
- TRDV2: (cell type enriched, 2.5 nCPM)
- SIRPG: (group enriched, 44.4 nCPM)
- CD3E: (group enriched, 424.7 nCPM)
- TESPA1: (cell type enhanced, 85.0 nCPM)
- TRAC: (cell type enriched, 482.1 nCPM)
- KCNA3: (cell type enhanced, 87.9 nCPM)
- TRGV10: (group enriched, 11.1 nCPM)
- RHOH: (cell type enhanced, 643.2 nCPM)
- OR1A1: (cell type enhanced, 2.5 nCPM)
- TRAV13-2: (cell type enhanced, 3.0 nCPM)
- JAML: (cell type enhanced, 160.5 nCPM)
- CNOT6L: (cell type enhanced, 1249.6 nCPM)
- SEPTIN6: (cell type enhanced, 521.7 nCPM)
- TRDC: (group enriched, 168.5 nCPM)
- SP140: (cell type enhanced, 215.7 nCPM)
- NGB (neuroglobin): (cell type enhanced, 9.3 nCPM)
- PDE7A: (cell type enhanced, 985.8 nCPM)
- HSH2D: (cell type enhanced, 206.7 nCPM)
- SHISAL2A: (cell type enhanced, 36.9 nCPM)
- ITGAL: (cell type enhanced, 186.8 nCPM)
- CCR5: (group enriched, 19.4 nCPM)
- PTGDR: (cell type enhanced, 62.1 nCPM)
- F2RL2: (cell type enhanced, 14.4 nCPM)
- FYN: (cell type enhanced, 2000.5 nCPM)
- ENSG00000256825: (cell type enhanced, 14.4 nCPM)
- ICOS: (group enriched, 299.8 nCPM)
- KCNK17: (cell type enhanced, 46.6 nCPM)
- GZMM: (group enriched, 137.0 nCPM)
- IL12RB1 (interleukin 12 receptor subunit beta 1): (cell type enhanced, 29.2 nCPM)
- LEPROTL1: (cell type enhanced, 517.6 nCPM)
- ENSG00000239395: (cell type enhanced, 1.7 nCPM)
- PVRIG: (cell type enhanced, 1.2 nCPM)
- CD40LG: (cell type enhanced, 61.2 nCPM)
- ZC3H12D: (cell type enhanced, 53.4 nCPM)
- VPREB1: (cell type enriched, 61.0 nCPM)
- KLRF2: (cell type enhanced, 4.2 nCPM)
- ACER1: (cell type enhanced, 31.3 nCPM)
- DPPA4 (developmental pluripotency associated 4): (cell type enhanced, 52.5 nCPM)
- PIK3IP1 (phosphoinositide-3-kinase interacting protein 1): (cell type enhanced, 229.7 nCPM)
- THEMIS: (cell type enriched, 130.2 nCPM)
- SPNS3 (SPNS lysolipid transporter 3, sphingosine-1-phosphate (putative)): (cell type enhanced, 133.8 nCPM)
- AOAH: (cell type enhanced, 864.3 nCPM)
- NKG7: (cell type enhanced, 527.2 nCPM)
- IFI44L: (cell type enhanced, 109.3 nCPM)
- TP53INP1: (cell type enhanced, 283.7 nCPM)
- GZMH: (group enriched, 148.9 nCPM)
- IGLL1: (group enriched, 116.0 nCPM)
- IRGM: (cell type enhanced, 44.0 nCPM)
- CXCR3: (group enriched, 40.1 nCPM)
- CAMK4: (cell type enhanced, 687.4 nCPM)
- ENSG00000288000: (cell type enhanced, 77.9 nCPM)
- ETS1: (cell type enhanced, 738.6 nCPM)
- CERKL: (cell type enhanced, 69.4 nCPM)
- CNR2: (group enriched, 93.2 nCPM)
- CD2: (group enriched, 525.2 nCPM)
- TTC24: (cell type enhanced, 14.4 nCPM)
- LTB: (cell type enhanced, 11.0 nCPM)
- TXK: (cell type enhanced, 468.4 nCPM)
- APOBEC3H: (cell type enhanced, 14.7 nCPM)
- RASAL3: (cell type enhanced, 92.5 nCPM)
- LDLRAD4: (cell type enhanced, 1652.4 nCPM)
- TNFRSF9: (cell type enhanced, 44.5 nCPM)
- NCR3: (cell type enhanced, 13.1 nCPM)
- XG: (cell type enhanced, 160.1 nCPM)
- SP7: (cell type enhanced, 1.7 nCPM)
- KLRC1 (killer cell lectin like receptor C1): (group enriched, 107.0 nCPM)
- PPP2R5C: (cell type enhanced, 950.6 nCPM)
- RGS1: (cell type enhanced, 775.6 nCPM)
- TC2N: (cell type enhanced, 233.2 nCPM)
- TRGC2: (cell type enhanced, 135.7 nCPM)
- IFNG: (group enriched, 232.0 nCPM)
- MYO1G (myosin IG): (cell type enhanced, 60.9 nCPM)
- IL2RG: (cell type enhanced, 6.8 nCPM)
- BAALC: (cell type enhanced, 227.0 nCPM)
- TRAV4: (group enriched, 5.4 nCPM)
- ERFL: (cell type enhanced, 5.9 nCPM)
- TASP1: (cell type enriched, 1666.8 nCPM)
- GIMAP7: (group enriched, 187.0 nCPM)
- C16orf54: (cell type enhanced, 45.0 nCPM)
- SCML4 (Scm polycomb group protein like 4): (cell type enhanced, 385.4 nCPM)
- TRAV13-1: (cell type enriched, 1.5 nCPM)
- ZNF831: (cell type enhanced, 274.4 nCPM)
- PPP1R16B: (cell type enhanced, 569.7 nCPM)
- ITGA4: (cell type enhanced, 491.2 nCPM)
- GPRIN3: (cell type enhanced, 337.7 nCPM)
- UBASH3B: (cell type enhanced, 816.5 nCPM)
- FASLG: (group enriched, 25.0 nCPM)
- GIMD1 (GIMAP family P-loop NTPase domain containing 1): (cell type enhanced, 1.7 nCPM)
- CD247: (group enriched, 626.7 nCPM)
- PROX2: (cell type enhanced, 8.5 nCPM)
- MALT1: (cell type enhanced, 419.2 nCPM)
- FLT3LG: (cell type enhanced, 23.4 nCPM)
- S100Z (S100 calcium binding protein Z): (cell type enhanced, 197.3 nCPM)
- TBX21: (group enriched, 41.1 nCPM)
- COL24A1: (cell type enhanced, 343.0 nCPM)
- KLRD1: (group enriched, 298.0 nCPM)
- FCRL4: (cell type enhanced, 3.4 nCPM)
- GIMAP5: (cell type enhanced, 8.1 nCPM)
- CYTIP: (cell type enhanced, 578.5 nCPM)
- CD6: (cell type enriched, 196.7 nCPM)
- BATF: (cell type enhanced, 174.2 nCPM)
- ZNF101: (cell type enhanced, 47.3 nCPM)
- GNG2: (cell type enhanced, 720.8 nCPM)
- LEF1: (cell type enhanced, 347.2 nCPM)
- CD96: (cell type enhanced, 830.2 nCPM)
- ARHGEF18: (cell type enhanced, 626.7 nCPM)
- ITGB7: (cell type enhanced, 34.0 nCPM)
- IL7R: (group enriched, 1496.2 nCPM)
- CD3D: (cell type enriched, 566.9 nCPM)
- BAHCC1: (cell type enhanced, 94.9 nCPM)
- P2RY8: (cell type enhanced, 221.6 nCPM)
- CD8A: (cell type enriched, 249.0 nCPM)
- CCL4L2: (cell type enhanced, 25.4 nCPM)
- GPR171: (cell type enhanced, 144.2 nCPM)
- PARP8: (cell type enhanced, 1713.9 nCPM)
- FXYD7: (group enriched, 16.2 nCPM)
- GBP5: (group enriched, 78.1 nCPM)
